ZFP92 (ZFP92 zinc finger protein)
Homo sapiens, ChEA3 tissue library, fibroblast

Content: genes co-expressed with the factor in samples of this tissue

Co-expressed genes (300):
ZNF92P1Y, RP3-378P9.1, AC138517.5, AC005077.5, CTC-559E9.2, TCEA1P1, SMARCE1P6, RP11-252I13.1, TLR8, MED28P8, AC021021.1, RP11-579D7.8, RP11-34E5.4, TGFB3, RP11-565P22.6, EIF1P2, MSANTD2P1, ZNF534, REPS2, GUCY1A1, RP11-460I13.6, RP4-597J3.1, CTD-2037K23.1, RP11-428J1.2, SLAMF8,
RP11-129O7.2, ADH5P2, RP11-214O14.1, DTX1, HOXC12, TEX101, RP11-161H23.10, HSPA7, XIRP1, BMP8B, CX3CL1, RPL19P1, HMGN2P11, SERPING1, XXBAC-BPG181B23.6, AC008155.2, MMP7, MICD, PDE4DIPP1, RP11-33E24.3, FOSB, CASKP1, RP11-815J4.6, RPL23AP97, STUM,
UBD, CHST15, ZFHX3, LCP2, GGT5, STON1, CYSLTR2, OR2I1, COL10A1, RP11-404O13.4, GUCY1B1, HEY2, GBP5, CCR1, OR7E158P, COX6CP17, FOS, RPL37AP8, PTGDR, RP11-18B16.1, PI15, TUBB8P5, KCNE2, SUSD6, TSPAN7,
PPIAL4F, RFX2, RP11-495P10.9, ENPEP, RP11-615J4.4, KCTD9P1, RP11-284B18.3, ZIC5, TAPBP, HSPA6, RPL23AP19, C4A, CTB-162E12.1, FYB1, CFL1P5, BARX1, NFATC2, FCF1P5, HNRNPA1P58, EGR3, CXCL9, HLA-DRB4, NOD2, FMO1, C11orf96,
C4B, MMP13, DNAJC16, PLXDC1, RP11-2G17.1, RP3-340B19.5, SPARCL1, MTUS1, GARIN4, TOMM20P2, OVCH1, RPL3P11, GSG1L, OLFML2B, GRK7, POFUT3, CXXC4, RNF144A, RP11-123J14.1, TMEM170B, AC005682.6, POU2AF2, RPL5P26, DISP2, FGD5,
MYF5, SDCBPP2, PTPRE, TNFSF10, SLC24A2, RP11-560I19.2, CHCHD2P2, DDX60, ATP5MGP4, RPL7P33, C2, FMOD, C1orf226, IRF8, RP11-272G22.3, RPS3P7, GOLPH3L, LGALS9, AC098828.3, BMP8A, EPB42, AC007325.1, AEBP1, IRF2, ADAMTS4,
GBP2, RPL23AP44, KRTAP21-4P, RNASE7, PABPC1P3, RASD1, DDX3P1, RPS12P21, POU3F3, AFAP1L2, TNFSF11, MMP11, GAPDHP24, OBP2A, RPS12P27, RP11-215A19.2, AC067945.3, KCNC2, NR4A3, TXNP1, SLC25A38P1, COL6A5, HNRNPA1P6, EPSTI1, CRISPLD2,
CALCOCO2, RPL3P12, SUMO2P3, RP11-644F5.15, TNN, FTLP5, TIMM8AP1, PTGFRN, SALL4P5, FZD10, MMP9, HECA, AC007679.1, HLA-F, RPL3P9, GLIS3, UBE2V1P9, RP11-205M3.1, PRDM1, CSRNP1, RPL17P43, RPL7P61, AVPR1A, KIAA1217, NKD1,
RP11-215D10.1, MEIS2, PDS5B, GSTP1P1, AC024082.4, SPRR4, AC010184.1, BOLL, KLF9, ENTPD1, ATF3, SLC25A5P3, RP11-687F6.4, SAXO6, SPON1, SAMD8, PDPN, HSPA1A, ATP5MC2P4, RETREG3, LEF1, NR4A1, IDH1, GAPDHP74, OR9Q1,
NUDT9, RERG, RP11-16F15.2, ZDHHC8BP, TYMP, RP11-571F15.3, CPXM1, RUNX2, TFAP2C, MAP3K8, LYL1, RP11-266E8.2, SFTPB, MYLIP, HNRNPA1P33, GS1-124K5.10, TYRL, RP11-64K7.1, NCOA7, LST1, GBP4, RPL15P1, RPL23AP43, DAQB-331I12.15, EGR1,
RPSAP16, RP11-54F2.1, RPL3P6, SH2D3C, TMCO5B, NTAN1P3, RPL17P20, HEYL, RP11-466F5.6, PDZRN4, PER1, RP11-534L6.3, C22orf42, KIF26B, EEF1GP1, TTLL5, B3GALNT1P1, HSP90AB4P, RP11-363I22.3, QRSL1P1, RP11-489M13.1, RBMXP1, RP11-1J11.1, CTSLP4, ANTXR1,
CTD-2315A10.2, RPL7P39, RPL12P29, RAB33A, CTB-167G5.3, ERO1A, RP11-136I14.3, RPL21P2, SYDE2, KCNK16, ATF4P4, TPPP3, MTCO1P42, DTX3L, RPLP0P7, FAT2, LRTM1, RPL3P8, ZSWIM4, PARP8, GBP1, HSD17B7, URGCP-MRPS24, HELZ, CTD-2158P22.1
